# cholate 7-alpha-dehydrogenase (NAD+) activity

Organism: Mus musculus
Source: Gene Ontology annotations
Aspect: molecular function
Evidence codes: IEA electronic annotation; ISO sequence orthology; ISS sequence or structural similarity

Catalysis of the reaction: cholate + NAD+ = -3alpha,12-alpha-dihydroxy-7-oxo--5beta-cholanate + H+ + NADH.

Genes annotated directly (1):
- Hsd17b10 (hydroxysteroid (17-beta) dehydrogenase 10): enables, IEA; ISS; ISO

Identifier: GO:0008709
Parent terms: is a steroid dehydrogenase activity, acting on the CH-OH group of donors, NAD or NADP as acceptor
